Organism: Rattus norvegicus
Source: Gene Ontology annotations
Aspect: biological process
Evidence codes: IEA electronic annotation

Genes annotated directly (3):
- Peli2 (pellino E3 ubiquitin protein ligase family member 2): involved in, IEA
- Peli3 (pellino E3 ubiquitin protein ligase family member 3): involved in, IEA
- Peli1 (pellino E3 ubiquitin protein ligase 1): involved in, IEA

Further genes annotated to more specific terms (3):
App, Nlrp12, Sigirr

GO term: regulation of Toll signaling pathway
Any process that modulates the frequency, rate or extent of the Tl signaling pathway.
Identifier: GO:0008592
Synonyms: regulation of Tl signaling pathway; regulation of Tl signalling pathway; regulation of Toll signalling pathway
Parent terms: is a regulation of signal transduction
Regulates: regulates Toll signaling pathway
Child terms with annotated genes: negative regulation of Toll signaling pathway (3); positive regulation of Toll signaling pathway (1)
